Compound: PD226079
Species: Homo sapiens
Database: Probes & Drugs

Targets (10):
- ALDH1A1 (aldehyde dehydrogenase 1 family member A1): biochemical pActivity 4.9
- AMPC: biochemical pActivity 4.5
- CASP1 (caspase 1): biochemical pActivity 4.5
- CASP7 (caspase 7): biochemical pActivity 4.4
- KMT2A (lysine methyltransferase 2A): biochemical pActivity 4.75
- LEF: biochemical pActivity 4.9
- MAPT (microtubule associated protein tau): biochemical pActivity 4.75
- MEN1 (menin 1): biochemical pActivity 4.75
- PTPN11 (protein tyrosine phosphatase non-receptor type 11): biochemical pActivity 6.05
- TGR: biochemical pActivity 4.1
